# SNARE complex assembly

Organism: Homo sapiens
Source: Harmonizome dataset GO Biological Process Annotations 2025
Set type: biological process
Association: gene-biological process associations from curated gene annotations
Measurement: association by literature curation

The aggregation, arrangement and bonding together of a set of components to form a SNARE complex, a protein complex involved in membrane fusion; a stable ternary complex consisting of a four-helix bundle, usually formed from one R-SNARE and three Q-SNAREs with an ionic layer sandwiched between hydrophobic layers. (Gene Ontology, GO_0035493)

Genes (10):
SNCA, UVRAG, CLTRN, VAMP8, STXBP1, VAMP1, VAMP3, VAMP2, VAMP4, STXBP6

Link: http://amigo.geneontology.org/amigo/term/GO:0035493
